# Bartter's syndrome

Organism: Homo sapiens
Source: Enrichr library Rare Diseases AutoRIF ARCHS4 Predictions
Set type: genes associated with a disease
Resource: https://amp.pharm.mssm.edu/geneshot/

Genes (200):
A1CF, ACADVL, ACSS2, ADH1C, AGFG2, AGPAT3, AGXT2, ALDH2, ALDH4A1, ALDOB, ANPEP, ANXA11, AOC1, AQP2, ARHGEF10L, ARHGEF11, ARHGEF16, ASL, ATP1A1, ATRN, BHMT, BHMT2, C1orf115, C1RL, C2,
C3, C4A, C4B, CCL15-CCL14, CDC42BPB, CDH16, CDHR2, CDHR5, CERS2, CES2, CFB, CGN, CLCNKA, CLPTM1, CLRN3, COBLL1, COL18A1, CREB3L3, CRYL1, CTDSP1, CTNND1, CUBN, CYP2J2, CYP4A11, CYP4F12,
CYP4F2, CYS1, DGAT1, DNM2, ECHDC2, EGF, ENPEP, ENTPD5, ENTPD8, EPAS1, EPHX1, EPS8L2, EPS8L3, ERBB3, ESRRA, F11, FABP1, FMO5, FURIN, G6PC1, GAA, GAK, GATM, GBA3, GJB1,
GLUD1, GLYAT, GLYCTK, GNA11, GPT, GRINA, H6PD, HGD, HNF4A, HPN, HSD11B2, IL13RA1, INF2, KCNJ1, KCNJ16, KHK, KHNYN, KIAA2013, KIF1C, KNG1, LAMB2, LAMP1, LASP1, LGALS3BP, LRP10,
LRP5, MAOA, MAOB, MAP3K11, MGAT1, MGAT4B, MINK1, MLXIPL, MOGAT2, MOGS, MST1, MST1L, MTARC2, MTTP, MVP, MYH14, MYO1D, NAGLU, NAT8, NBL1, NDST1, NFE2L1, NHERF4, NR1H4, NR1I2,
NUCB1, OAF, OTC, P4HB, PACSIN2, PAH, PBLD, PC, PCK1, PCK2, PCYT2, PDXK, PKHD1, PLCB3, PLXNB2, PNPLA6, POR, PRAP1, PROC, PRODH2, PRR15L, PTPRH, RAB5B, RBM47, RETSAT,
RRBP1, RUSF1, RXRA, SDF4, SEC16B, SELENOP, SEMA4G, SERPINA1, SERPINF2, SLC12A1, SLC12A7, SLC13A2, SLC17A4, SLC22A12, SLC23A1, SLC28A1, SLC2A2, SLC34A1, SLC38A10, SLC39A14, SLC39A5, SLC4A2, SLC5A9, SLC9A3, SNX33,
ST14, TAOK2, TBC1D9B, TGOLN2, TJP2, TMBIM1, TMEM127, TMEM176A, TMEM37, TMEM63B, TMEM72, TMT1A, TNS2, TNS3, TPCN1, TSPAN8, UGT2A3, UGT2B7, UMOD, UPF1, VIL1, WDR81, XPNPEP2, ZDHHC5, ZSWIM8
